# granulocyte-macrophage colony-stimulating factor signaling pathway (GO:0038157)

Organism: Mus musculus
Source: miEAA, GO Annotations indirect mature

microRNAs (19):
mmu-miR-466m-5p, mmu-miR-759, mmu-miR-466l-5p, mmu-miR-466i-5p, mmu-miR-669m-5p, mmu-miR-466h-5p, mmu-miR-5125, mmu-miR-375-3p, mmu-miR-3110-5p, mmu-miR-466n-5p, mmu-miR-378a-3p, mmu-miR-3085-3p, mmu-miR-466k, mmu-miR-466d-5p, mmu-miR-3064-5p, mmu-miR-290a-5p, mmu-miR-292a-5p, mmu-miR-466j, mmu-miR-3473b
